Organism: Arabidopsis thaliana
Source: Gene Ontology annotations
Aspect: biological process
Evidence codes: IBA biological aspect of ancestor; IDA direct assay; IEA electronic annotation

Genes annotated directly (2):
- AT2G45620 (Nucleotidyltransferase family protein): involved in, IEA
- ATCTH (Zinc finger C-x8-C-x5-C-x3-H type family protein): acts upstream of or within, IDA PMID:24635033

Genes annotated directly: involved in, IBA (5):
ECT10, ECT1, ECT3, ECT4, ECT2

Further genes annotated to more specific terms (46):
- CAF1b (Polynucleotidyl transferase, ribonuclease H-like superfamily protein)
- LSM1A (Small nuclear ribonucleoprotein family protein)
- LSM3B (Small nuclear ribonucleoprotein family protein)
- LSM6A (Small nuclear ribonucleoprotein family protein)
- AT3G44240 (Polynucleotidyl transferase, ribonuclease H-like superfamily protein)
- VIP2 (VIRE2 interacting protein 2)
- AT3G45630 (RNA binding (RRM/RBD/RNP motifs) family protein)
- RDR2 (RNA-dependent RNA polymerase 2)
- EMB2816 (Small nuclear ribonucleoprotein family protein)
- AT5G62910 (RING/U-box superfamily protein)
- AT4G14990 (Topoisomerase II-associated protein PAT1)
- AT3G45760 (Nucleotidyltransferase family protein)
- AT5G10960 (Polynucleotidyl transferase, ribonuclease H-like superfamily protein)
- PAB5 (poly(A)-binding protein 5)
- LSM6B (Small nuclear ribonucleoprotein family protein)
- LSM2 (Small nuclear ribonucleoprotein family protein)
- AT1G74870 (RING/U-box superfamily protein)
- LSM1B (Small nuclear ribonucleoprotein family protein)
- AT1G31500 (DNAse I-like superfamily protein)
- AT1G61470 (Polynucleotidyl transferase, ribonuclease H-like superfamily protein)
- emb1644 (Small nuclear ribonucleoprotein family protein)
- NRPD1A (nuclear RNA polymerase D1A)
- SAD1 (Small nuclear ribonucleoprotein family protein)
- AT1G07705 (NOT2 / NOT3 / NOT5 family)
- AT5G12980 (Cell differentiation, Rcd1-like protein)
- DCP1 (decapping 1)
- AT1G15920 (Polynucleotidyl transferase, ribonuclease H-like superfamily protein)
- AT1G77680 (Ribonuclease II/R family protein)
- HYL1 (dsRNA-binding domain-like superfamily protein)
- AT1G06450 (Polynucleotidyl transferase, ribonuclease H-like superfamily protein)
- AT1G79090 (topoisomerase II-associated protein)
- AT4G30900 (DNAse I-like superfamily protein)
- CAF1a (Polynucleotidyl transferase, ribonuclease H-like superfamily protein)
- AT3G22270 (Topoisomerase II-associated protein PAT1)
- HEN1 (double-stranded RNA binding protein-related / DsRBD protein-like protein)
- DCL1 (dicer-like 1)
- PUM5 (pumilio 5)
- AT1G27820 (Polynucleotidyl transferase, ribonuclease H-like superfamily protein)
- HESO1 (Nucleotidyltransferase family protein)
- AT1G02080 (transcription regulator)
- AT5G60170 (RNA binding (RRM/RBD/RNP motifs) family protein)
- DCP2 (decapping 2)
- AT1G80780 (Polynucleotidyl transferase, ribonuclease H-like superfamily protein)
- AT1G27890 (Polynucleotidyl transferase, ribonuclease H-like superfamily protein)
- LSM3A (Small nuclear ribonucleoprotein family protein)
- AT2G32070 (Polynucleotidyl transferase, ribonuclease H-like superfamily protein)

GO term: mRNA destabilization
Any process that decreases the stability of an mRNA molecule, making it more vulnerable to degradative processes. Messenger RNA is the intermediate molecule between DNA and protein. It includes UTR and coding sequences. It does not contain introns.
Identifier: GO:0061157
Parent terms: is a negative regulation of gene expression; is a regulation of mRNA stability; is a RNA destabilization; is a positive regulation of mRNA catabolic process
Child terms with annotated genes: nuclear-transcribed mRNA catabolic process, deadenylation-dependent decay (38); miRNA-mediated gene silencing by mRNA destabilization (3); 3'-UTR-mediated mRNA destabilization (1); siRNA-mediated gene silencing by mRNA destabilization (2); polyuridylation-dependent mRNA catabolic process (4)
